# 6-phosphogluconolactonase activity

Organism: Candida dubliniensis CD36
Source: Gene Ontology annotations
Aspect: molecular function
Evidence codes: IEA electronic annotation

Catalysis of the reaction: 6-O-phosphono-D-glucono-1,5-lactone + H2O = 6-phospho-D-gluconate + H+.

Genes annotated directly (1):
- CD36_24040 (uncharacterized protein): enables, IEA

Identifier: GO:0017057
Parent terms: is a carboxylic ester hydrolase activity
